Mayer-Rokitansky-Kuster-Hauser syndrome
Homo sapiens, Enrichr library Rare Diseases GeneRIF Gene Lists

Set type: genes associated with a disease
Resource: https://www.ncbi.nlm.nih.gov/gene/about-generif

Genes (25):
CTNNB1 DLG1 ESR1 GALT H19 HNF1B HOXA10 HOXA13 LAMC1 LHX1 LRP10 MMP14 OXTR PBX1 RBM8A SHOX TBX3 TBX5 TBX6 TP63 TSPY1 WNT4 WNT5A WNT7A WNT9B
